Organism: Homo sapiens
Source: Enrichr library Rummagene signatures
Set type: gene sets mined from supplementary tables of open-access papers
Resource: https://rummagene.com/

Labelled up (300):
AAK1, ABCB1, ACOXL, ACTL7B, ADA, ADAM8, ADAM9, ADD2, ADGRG5, ADGRG6, ALDH1B1, ANXA1, AREG, ARHGAP11A, ARL13B, ARL4A, ARL5A, ARNT2, ASB2, ASF1B, ASPSCR1, ATP13A5, ATP6V1B2, ATP8B4, AURKB,
B4GALNT4, BCL3, BCORL1, BIK, BIRC5, BUB1, CABLES1, CABS1, CAGE1, CASP1, CASP6, CASTOR1, CATSPER2, CCBE1, CCDC102A, CCDC85B, CCKAR, CCL18, CCL3, CCL3L1, CCL3L3, CCN2, CCNA2, CCNB1, CCNB2,
CCNE2, CCNF, CCR1, CCR2, CCR5, CCRL2, CCSER2, CD5L, CDC20, CDC6, CDCA5, CDCA8, CDK1, CDKN3, CEBPB, CENPE, CENPH, CENPI, CKAP2, CKS1B, CMPK2, CMTM7, CNOT11, COL9A3, CSF3,
CST7, CYRIB, CYSLTR2, CYYR1, DDIAS, DDX3Y, DEPDC1, DEPDC1B, DEUP1, DKKL1, DNHD1, DYNLT5, E2F7, ECT2, EFNA1, EHD1, EIF3M, EOMES, EPAS1, ERMN, ESCO2, ESPL1, EVC2, EVX1, EXOSC8,
EXTL3, EYA1, FABP4, FABP5, FABP5P3, FAM20A, FASLG, FBXO5, FNIP2, FOXK2, GABBR1, GADD45G, GAS2L3, GCNT1, GGT1, GGT2P, GGT3P, GGTLC1, GGTLC2, GGTLC3, GJB2, GLRX, GMNN, GPR160, GPR171,
GTF2E2, GUCY2C, GZMA, HAPLN3, HASPIN, HAVCR2, HJURP, HLA-DQA1, HLA-DQA2, HLA-DRB1, HLA-DRB3, HLA-DRB4, HLA-DRB5, HSPB2, ID2, IFITM2, IFITM3, IFNG, IL12RB1, IL17B, IL17RB, IL18RAP, IL4, IRF8, JAG1,
JCHAIN, JDP2, JOSD2, KCNJ12, KCNJ18, KCNS2, KCTD12, KIF11, KIF20A, KIF22, KIF4A, KIF4B, KLRC1, KLRC4, KLRD1, KLRG1, KNL1, KNTC1, LAIR1, LAIR2, LAYN, LGALS3, LHFPL6, LINGO1, LIPM,
LMNB1, LNX1, LRP10, LRR1, LRRC4C, LY6G6D, LYSMD3, MAD2L1, MANBAL, MAPK13, MELK, MFAP3L, MKI67, MLF1, MLKL, MOBP, MPST, MREG, MRPL11, MS4A13, MTCL3, MYCN, NCAPG, NCAPG2, NCAPH,
NDC80, NFATC1, NIBAN2, NID2, NKG7, NUF2, ODAD4, OXGR1, P4HB, PADI2, PARK7, PBK, PCBD2, PDE6C, PELI2, PENK, PI16, PIK3C3, PITPNM3, PIWIL2, PLG, PLK1, PLK4, PLK5, PLXNA1,
POPDC1, PPFIBP2, PPP2R5A, PRC1, PRDM1, PRPF3, PSMG4, PTCH2, PTPN22, R3HDM2, RAD51, RAI2, RASSF5, RNASE4, RNF183, RNF25, RNF8, RPRD1B, RRM2, RUNDC3B, RWDD1, SCIN, SCPEP1, SELENOT, SEPTIN10,
SEPTIN3, SERPINB7, SGCE, SGIP1, SGK1, SGO2, SH3GLB1, SHCBP1, SHOC2, SLAMF7, SLC15A3, SLC25A53, SLC2A6, SLC38A7, SNAI2, SOAT2, SP110, SPAG5, SPC24, SPDL1, SPZ1, STIL, STK39, STRADA, SV2C,
SYCE2, TAOK2, TBC1D2, TBX21, TENT5B, TGFB3, TGM2, TK1, TM6SF1, TMEM119, TMEM278, TRAPPC9, TTC21A, UBE2C, UBQLN2, UHRF1, VSTM2L, ZAP70, ZCCHC17, ZFAND2A, ZFAND4, ZFR2, ZNF646, ZNF710, ZSCAN20

Gene set: PMC9301135-DataSheet1.xlsx-up Genes After TF pertrubation-Unnamed 3
Study: PMC9301135
